Gene set: Fetal indomethacin syndrome
Species: Homo sapiens
Database: Enrichr library Rare Diseases AutoRIF ARCHS4 Predictions
Set type: genes associated with a disease
Resource: https://amp.pharm.mssm.edu/geneshot/

Genes (200):
ABTB2, AC013444.1, ACOD1, ACSM2B, ADM2, ADORA2A, AGT, AGXT, AGXT2, ALB, ALDH4A1, AMBP, AMPD3, ANG, APOA5, APOC4-APOC2, APOH, APOM, AQP2, ASGR1, ASGR2, ATF3, ATRN, BCL3, BHMT,
BHMT2, C16orf89, C2, C3, C4A, C4B, C5, C8A, C8B, CCL3, CCL3L1, CCL3L3, CCR5, CCRL2, CD274, CD40, CDH16, CFB, CLCF1, CLCNKA, CLCNKB, COL9A3, CPB2, CSF3, CSRNP1,
CTD-2182N23.1, CXCL1, CXCL2, CXCL3, CXCL8, CYP27B1, CYP4A11, DHX58, DIO1, DOT1L, DPYS, EGF, EHD1, EPOP, F11, F7, FCAMR, FFAR3, FGA, FGB, FGG, FGL1, FNDC3B, FOXE1, FTCD,
FTCDNL1, G6PC1, GCKR, GCM2, GLYAT, GPR132, GPR84, GPX3, GRAMD1A, HDC, HELZ2, HGD, HGFAC, HPN, HPX, ICAM1, IER3, IL10, IL15RA, IL19, IL1A, IL1B, IL1RN, IL27, IL6,
INPP5J, INSIG1, IRAK2, ISM1, ITIH1, ITIH2, ITIH3, ITIH4, IYD, KANK1, KCNJ16, KMO, KNG1, LPCAT2, MAP3K8, MAT1A, MBL2, MMP10, MMP19, MSC, MST1, MST1L, MST1P2, NAT8, NECTIN2,
NEURL3, NFKB1, NFKB2, NINJ1, NIPAL4, OASL, ORM1, ORM2, PAH, PAX1, PAX8, PDGFB, PFKFB3, PIM3, PLAUR, PLG, POGLUT2P1, POR, PROC, PRODH2, PTPN1, RAB7B, RASL11A, RNF19B, RP11-12A2.1,
RRBP1, RTEL1, SDC2, SDS, SERPINA1, SERPINA3, SERPINB2, SERPIND1, SERPINF2, SGPP2, SLAMF7, SLC12A1, SLC22A12, SLC22A7, SLC26A4, SLC26A7, SLC2A6, SLC2A9, SLC34A1, SLC38A3, SLC5A5, SMOC2, SOCS1, SOCS3, SOD2,
SPHK1, SPSB1, SQOR, SRC, TG, TICAM1, TJP2, TMEM63B, TMX4, TNFAIP2, TNFSF9, TNIP1, TNIP3, TPO, TRAF1, TRIP10, TSHR, UMOD, USP12, VN1R110P, VTN, WDR72, XXBAC-BPG116M5.17, ZBED10P, ZC3H12A
